Organism: Homo sapiens
Source: Harmonizome dataset GO Biological Process Annotations 2025
Set type: biological process
Association: gene-biological process associations from curated gene annotations
Measurement: association by literature curation

Genes (466):
ABL1, ACTL6A, ACTR5, ACTR6, ACTR8, ACTRT1, ACVR1B, ACVR2B, ACVRL1, AEBP1, AHR, AIRE, AJUBA, AKAP17A, APBB1, APBB2, APBB3, ARNT2, ASCC1, ASCC2, ASH1L, ATF4, ATF5, ATF7, ATF7IP,
ATF7IP2, ATP1B4, ATRX, BAZ1A, BAZ2A, BHLHE40, BMAL1, BMAL2, BMP2, BNC2, BPTF, BRCA2, BRD1, BRDT, BRIP1, BRPF3, BTG1, BUB1B-PAK6, CALR, CARM1, CDK11A, CDK11B, CEBPA, CEBPB, CELSR2,
CHD3, CHD7, CHEK2, CLOCK, CNBP, CRABP2, CREBBP, CREBL2, CREM, CRX, CXCL8, CXXC1, DAND5, DAPK3, DAXX, DDIT3, DENND4A, DLX4, DMAP1, DMTF1, DNM2, DR1, DVL1, DVL2, E2F1,
E2F2, EDF1, EFEMP1, ELAVL2, ENG, ERC1, ESR1, ESR2, ESRRA, ESRRB, ESRRG, EZH2, FCN3, FOXC1, FOXK2, FOXN2, FOXN3, FOXN4, FOXO4, FOXP3, FUS, FZD7, GATA4, GCM1, GDNF,
GLI1, GLI2, GLI3, GLI4, GLRX2, GON4L, GPBP1, GPBP1L1, GRHL1, GTF2IRD1, GZF1, HCFC1, HCFC2, HCLS1, HDAC10, HIC1, HIF1A, HINFP, HINT1, HMG20A, HMGA1, HMGA2, HMGN5, HNRNPD, HOXB1,
HOXB7, HOXD13, HP1BP3, IFNK, IGF2, IGSF1, IL1B, ING3, ING4, ING5, INS, INSR, IRF2, JADE1, JADE2, JADE3, JMJD1C, KAT14, KAT2A, KAT2B, KAT6A, KAT6B, KAT7, KDM5A, KDM5B,
KDM5C, KDM5D, KLF1, KMT2D, KMT2E, LIMD1, LIN54, LMX1B, LNC-LBCS, LYL1, MAFA, MAFB, MAGED1, MBD4, MBIP, MEAF6, MED23, MEF2C, MIER1, MITF, MLF1, MLF2, MLLT6, MLXIPL, MSL3,
MUSK, MYB, MYBBP1A, MYCBP, MZF1, NAB1, NAB2, NANOG, NCOA2, NFATC2, NFIA, NFIL3, NFILZ, NFKB2, NFXL1, NFYA, NFYB, NFYC, NKX2-1, NKX2-5, NKX3-1, NKX6-2, NLK, NMD3, NONO,
NOTCH1, NR1D2, NR1H4, NR1I2, NR2C2, NR3C1, NR5A2, NSD1, NSD2, NSD3, OGG1, ONECUT1, OR7D2, PATZ1, PBXIP1, PCGF1, PERM1, PFDN5, PGR, PHB1, PITX2, PITX3, PKMYT1, PLAG1, PML,
POFUT1, POLR2A, POU1F1, POU5F1, POU5F1B, POU6F2, PPARGC1A, PPARGC1B, PPIE, PQBP1, PRDM2, PRDM8, PRKCQ, PRMT1, PRMT2, PRMT3, PRMT5, PRMT6, PRMT7, PRMT8, PRMT9, PRRX2, PSPC1, PTF1A, PTP4A3,
RB1, RBAK-RBAKDN, RBBP4, RBBP7, RELA, REST, REXO4, RFX3, RHOH, RHOXF1, RNF14, RNF20, RNF6, RORA, RORB, RPL6, RPS6KA4, RPS6KA5, RREB1, RSF1, RUNX3, RUVBL1, RUVBL2, RYBP, SAP30,
SAP30L, SBNO1, SCRT1, SCRT2, SERTAD3, SETBP1, SETD5, SFPQ, SGF29, SIX1, SKOR1, SKOR2, SLC25A37, SLC2A4RG, SLC39A8, SMAD2, SMAD3, SMAD4, SMARCA1, SMARCA2, SMARCA5, SNAI1, SNAI2, SNAI3, SOX1,
SOX13, SOX15, SOX17, SOX2, SOX21, SOX4, SOX6, SP3, SPI1, SPIN2A, SPIN2B, SPIN3, SPIN4, SPNS1, SPTY2D1, SRCAP, SRRT, SRSF10, SSBP2, SSX2, STAT3, SUFU, SUPT3H, SUPT4H1, TADA2A,
TADA3, TAF10, TAF12, TAF5L, TAF6L, TAF9, TCF7, TCF7L1, TCFL5, TEAD2, TERF2IP, TESMIN, TFDP1, TFEB, TGFBR1, TGFBRAP1, TGIF2, THAP1, THAP7, TP53, TRIM22, TRIP4, TRRAP, TULP3, UBE2L3,
UBE2V1, USP13, UTP4, VGLL1, VHL, VPS72, VSX1, WDR5, WT1, WTIP, WWC1, WWC2, WWC3, WWTR1, YAF2, YBX1, YEATS2, YEATS4, ZBED1, ZBTB11, ZBTB38, ZBTB4, ZFAT, ZFHX3, ZFP37,
ZFPL1, ZIM2, ZKSCAN5, ZNF100, ZNF114, ZNF117, ZNF138, ZNF141, ZNF143, ZNF146, ZNF195, ZNF2, ZNF205, ZNF212, ZNF217, ZNF219, ZNF22, ZNF221, ZNF253, ZNF257, ZNF263, ZNF268, ZNF273, ZNF274, ZNF280A,
ZNF280B, ZNF280C, ZNF280D, ZNF281, ZNF282, ZNF284, ZNF331, ZNF33A, ZNF341, ZNF35, ZNF350, ZNF37A, ZNF395, ZNF397, ZNF398, ZNF423, ZNF430, ZNF431, ZNF460, ZNF479, ZNF486, ZNF488, ZNF492, ZNF502, ZNF506,
ZNF516, ZNF519, ZNF536, ZNF541, ZNF562, ZNF626, ZNF628, ZNF646, ZNF648, ZNF66, ZNF664, ZNF675, ZNF676, ZNF678, ZNF679, ZNF680, ZNF682, ZNF695, ZNF703, ZNF713, ZNF714, ZNF716, ZNF718, ZNF723, ZNF724,
ZNF727, ZNF730, ZNF732, ZNF735, ZNF736, ZNF737, ZNF74, ZNF85, ZNF90, ZNF92, ZNF98, ZNHIT1, ZNHIT3, ZSCAN21, ZSCAN26, ZZZ3

Gene list: regulation of RNA biosynthetic process
Any process that modulates the frequency, rate or extent of RNA biosynthetic process. (Gene Ontology, GO_2001141)
Link: http://amigo.geneontology.org/amigo/term/GO:2001141
